# CANADINE

Organism: Homo sapiens
Source: Probes & Drugs

Targets (6):
- DRD2 (dopamine receptor D2): biochemical pActivity 7.1; cellular pActivity 6.92
- ADRA1A (adrenoceptor alpha 1A): cellular pActivity 5.27
- DRD3 (dopamine receptor D3): biochemical pActivity 6.36
- DRD1 (dopamine receptor D1): biochemical pActivity 7.31; cellular pActivity 7.18
- DRD5 (dopamine receptor D5): biochemical pActivity 7.21
- DRD4 (dopamine receptor D4): biochemical pActivity 6.31
